Gene list: Metaplastic carcinoma of the breast
Species: Homo sapiens
Database: Enrichr library Rare Diseases GeneRIF Gene Lists
Set type: genes associated with a disease
Resource: https://www.ncbi.nlm.nih.gov/gene/about-generif

Genes (54):
- ACSM1 (acyl-CoA synthetase medium chain family member 1)
- ALDH1A1 (aldehyde dehydrogenase 1 family member A1)
- APC (APC regulator of Wnt signaling pathway)
- CALB2 (calbindin 2)
- CAV1 (caveolin 1)
- CD24 (CD24 molecule)
- CD274 (CD274 molecule)
- CD44 (CD44 molecule (IN blood group))
- CDH1 (cadherin 1)
- CRYAB (crystallin alpha B)
- CSF1R (colony stimulating factor 1 receptor)
- CTNNB1 (catenin beta 1)
- EGFR (epidermal growth factor receptor)
- EP300 (EP300 lysine acetyltransferase)
- ERBB2 (erb-b2 receptor tyrosine kinase 2)
- ERBB4 (erb-b2 receptor tyrosine kinase 4)
- EZH2 (enhancer of zeste 2 polycomb repressive complex 2 subunit)
- FLT3 (fms related receptor tyrosine kinase 3)
- GATA3 (GATA binding protein 3)
- GHRHR (growth hormone releasing hormone receptor)
- HAS2 (hyaluronan synthase 2)
- HMGA2 (high mobility group AT-hook 2)
- HPGD (15-hydroxyprostaglandin dehydrogenase)
- IMP3 (IMP U3 small nucleolar ribonucleoprotein 3)
- KEAP1 (kelch like ECH associated protein 1)
- LAMC2 (laminin subunit gamma 2)
- LLGL1 (LLGL scribble cell polarity complex component 1)
- MED12 (mediator complex subunit 12)
- MME (membrane metalloendopeptidase)
- MMP13 (matrix metallopeptidase 13)
- MSN (moesin)
- MUC1 (mucin 1, cell surface associated)
- NTRK2 (neurotrophic receptor tyrosine kinase 2)
- PIK3CA (phosphatidylinositol-4,5-bisphosphate 3-kinase catalytic subunit alpha)
- PLK1 (polo like kinase 1)
- PRL (prolactin)
- PRRX2 (paired related homeobox 2)
- PTEN (phosphatase and tensin homolog)
- RPL39 (ribosomal protein L39)
- RUNX3 (RUNX family transcription factor 3)
- SERPINB5 (serpin family B member 5)
- SLC5A5 (solute carrier family 5 member 5)
- SOX10 (SRY-box transcription factor 10)
- SPARC (secreted protein acidic and cysteine rich)
- SPOCK1 (SPARC (osteonectin), cwcv and kazal like domains proteoglycan 1)
- TGFB1 (transforming growth factor beta 1)
- TOP2A (DNA topoisomerase II alpha)
- TP53 (tumor protein p53)
- TP63 (tumor protein p63)
- UCHL1 (ubiquitin C-terminal hydrolase L1)
- WWTR1 (WW domain containing transcription regulator 1)
- YAP1 (Yes1 associated transcriptional regulator)
- ZEB1 (zinc finger E-box binding homeobox 1)
- ZEB2 (zinc finger E-box binding homeobox 2)
